Organism: Homo sapiens
Source: miEAA, miRTarBase mature

microRNAs (2):
hsa-miR-335-5p hsa-miR-124-3p

microRNA set: SDCCAG8
